# regulation of protein localization to chromatin

Organism: Candida parapsilosis CDC317
Source: Gene Ontology annotations
Aspect: biological process
Evidence codes: IEA electronic annotation

Any process that modulates the frequency, rate or extent of protein localization to chromatin.

Genes annotated directly (1):
- CDC6 (AAA family ATPase): acts upstream of or within, IEA

Identifier: GO:1905634
Synonyms: regulation of protein localisation to chromatin
Parent terms: is a regulation of protein localization
Regulates: regulates protein localization to chromatin
